hsa-miR-2114-3p
Homo sapiens, DIANA-TarBase v9

Targets supported by HITS-CLIP (9):
- CANX (calnexin)
- ENSG00000285827
- KMT2A (lysine methyltransferase 2A)
- CPB1 (carboxypeptidase B1)
- LARP1 (La ribonucleoprotein 1, translational regulator)
- GOLPH3 (golgi phosphoprotein 3)
- HNRNPDL (heterogeneous nuclear ribonucleoprotein D like)
- SYNE2 (spectrin repeat containing nuclear envelope protein 2)
- GET4 (guided entry of tail-anchored proteins factor 4)
